Organism: Homo sapiens
Source: MSigDB 2026.2.Hs, GO cellular component

Members (22):
DYNC1I2 DNAI1 DRC1 DNAH7 DNAH17 DNAH1 DNAL1 DNAH9 DNAI3 CFAP70 DNAH3 NME8 DRC2 DNHD1 DNAI4 DNAH5 DNAI7 DNAAF19 DNAH8 DNAI2 DNAH2 ODAD1

Gene list: GOCC_AXONEMAL_DYNEIN_COMPLEX
axonemal dynein complex
Exact source: GO:0005858
